# hypoxanthine salvage

Organism: Canis lupus familiaris
Source: Gene Ontology annotations
Aspect: biological process
Evidence codes: IBA biological aspect of ancestor; IEA electronic annotation; ISS sequence or structural similarity

Any process that generates hypoxanthine, 6-hydroxy purine, from derivatives of it without de novo synthesis.

Genes annotated directly (2):
- ADA (adenosine deaminase): involved in, IBA; IEA
- HPRT1 (hypoxanthine phosphoribosyltransferase 1): involved in, ISS

Identifier: GO:0043103
Parent terms: is a purine nucleobase salvage; is a hypoxanthine biosynthetic process
